PPP2CA
Homo sapiens, miEAA, NPInter mature

microRNAs (127):
- hsa-miR-1206
- hsa-miR-4782-3p
- hsa-miR-888-3p
- hsa-miR-106b-3p
- hsa-miR-125b-2-3p
- hsa-miR-497-3p
- hsa-miR-205-3p
- hsa-miR-320a-3p
- hsa-miR-432-3p
- hsa-miR-659-3p
- hsa-miR-431-3p
- hsa-miR-1324
- hsa-miR-133b
- hsa-miR-944
- hsa-miR-1236-3p
- hsa-miR-4255
- hsa-miR-381-3p
- hsa-miR-126-3p
- hsa-miR-367-3p
- hsa-miR-628-3p
- hsa-miR-206
- hsa-miR-99a-3p
- hsa-miR-550a-3p
- hsa-miR-219a-1-3p
- hsa-miR-622
- hsa-miR-331-3p
- hsa-miR-548t-5p
- hsa-miR-4256
- hsa-miR-544a
- hsa-miR-3189-3p
- hsa-miR-2053
- hsa-miR-3154
- hsa-miR-221-3p
- hsa-miR-199a-5p
- hsa-miR-935
- hsa-miR-96-5p
- hsa-miR-4312
- hsa-miR-424-3p
- hsa-miR-2054
- hsa-miR-613
- hsa-miR-183-3p
- hsa-miR-20b-3p
- hsa-miR-650
- hsa-miR-526b-3p
- hsa-miR-9-3p
- hsa-miR-513a-3p
- hsa-miR-5195-3p
- hsa-miR-200b-3p
- hsa-miR-519e-3p
- hsa-miR-4676-3p
- hsa-miR-199b-5p
- hsa-miR-892c-3p
- hsa-miR-548f-3p
- hsa-miR-186-3p
- hsa-miR-425-3p
- hsa-miR-508-3p
- hsa-miR-195-3p
- hsa-miR-4309
- hsa-miR-145-3p
- hsa-miR-1298-5p
- hsa-miR-1282
- hsa-miR-548c-3p
- hsa-miR-519d-3p
- hsa-miR-486-3p
- hsa-miR-1321
- hsa-miR-155-3p
- hsa-miR-138-2-3p
- hsa-miR-1264
- hsa-miR-409-5p
- hsa-miR-149-3p
- hsa-miR-20a-3p
- hsa-miR-515-3p
- hsa-miR-514a-3p
- hsa-miR-188-3p
- hsa-miR-340-5p
- hsa-miR-129-2-3p
- hsa-miR-490-3p
- hsa-miR-4264
- hsa-miR-570-3p
- hsa-miR-519a-3p
- hsa-miR-6866-3p
- hsa-miR-106a-3p
- hsa-miR-519b-3p
- hsa-miR-548b-3p
- hsa-miR-3129-5p
- hsa-miR-429
- hsa-miR-409-3p
- hsa-miR-3142
- hsa-miR-200c-3p
- hsa-miR-124-3p
- hsa-miR-300
- hsa-miR-548a-3p
- hsa-miR-513b-5p
- hsa-miR-17-3p
- hsa-miR-1257
- hsa-miR-4282
- hsa-miR-320c
- hsa-miR-519c-3p
- hsa-miR-15a-3p
- hsa-miR-362-3p
- hsa-miR-218-2-3p
- hsa-miR-99b-3p
- hsa-miR-584-5p
- hsa-miR-1-3p
- hsa-miR-542-3p
- hsa-miR-561-3p
- hsa-miR-93-3p
- hsa-miR-3198
- hsa-miR-33a-3p
- hsa-miR-6766-3p
- hsa-miR-587
- hsa-miR-320d
- hsa-miR-2052
- hsa-miR-15b-3p
- hsa-miR-16-1-3p
- hsa-miR-320b
- hsa-miR-664a-3p
- hsa-miR-514b-3p
- hsa-miR-16-2-3p
- hsa-miR-139-3p
- hsa-miR-4429
- hsa-miR-4328
- hsa-miR-452-3p
- hsa-miR-216a-3p
- hsa-miR-218-1-3p
- hsa-miR-133a-3p
- hsa-miR-374c-5p
